Organism: Rattus norvegicus
Source: miEAA, KEGG mature

microRNAs (20):
- rno-miR-29b-3p
- rno-miR-1-3p
- rno-miR-124-3p
- rno-miR-30e-5p
- rno-miR-29a-3p
- rno-miR-133a-5p
- rno-miR-181d-3p
- rno-let-7a-5p
- rno-miR-350
- rno-miR-290
- rno-miR-203a-3p
- rno-miR-199a-5p
- rno-miR-21-5p
- rno-miR-27a-3p
- rno-miR-181c-5p
- rno-miR-141-3p
- rno-miR-9a-5p
- rno-miR-351-3p
- rno-miR-24-3p
- rno-miR-146a-5p

microRNA set: Pertussis
